# YY1 A549 HG19

Organism: Homo sapiens
Source: ChEA3, ENCODE ChIP-seq library
Content: genes bound by the factor in one ENCODE ChIP-seq experiment

Putative targets (1097):
TRPC4AP, ASF1A, CENPH, KCTD16, ZMYND8, NBAS, DSCC1, PHB1, SSNA1, SNHG11, POLD3, NUS1, COX7B, TOR1B, TOR1A, NDUFB9, RPN1, DDTL, CCDC71L, RPL13AP5, METTL18, COMMD9, NHLRC1, TOMM22, MTMR8,
C2CD3, ANAPC11, PRPF38A, TGS1, SPHK2, NDUFAF1, GEMIN5, GON4L, UROD, ESF1, EXOSC3, CEP350, UPF3B, GLOD4, TMEM222, EEF1AKMT2, PSMA4, RAB5C, RACGAP1, CCP110, WAPL, RPAP2, SPNS1, DMAC2, ATN1,
DMWD, ZBTB4, COMMD1, MRPL22, RWDD3, DOLK, JMJD8, MED18, SERF1A, NIP7, BCAT2, IDI1, CCM2, KIAA0586, PTRH2, HTATSF1, ANAPC1, RNF185, RPL22, NME7, RMRP, FANCD2, ZNF331, WASL, MRPS34,
MRPS12, VTRNA1-1, LMLN, TAF2, SLC30A6, ZZZ3, CRADD, ABCB7, TAB3, SLTM, ELP2, KAT8, CHD2, LARP4, CCAR1, S100A13, NRBF2, ZNF594, COPS7B, DCTN6, TSR2, TIMMDC1, GUSBP4, MRPS2, ATP6AP1,
BCLAF1, STAG3L4, IBTK, NME1-NME2, EARS2, GGCX, VCPKMT, MRPL24, DUS2, MAP1S, NDUFS1, MAP1LC3B, ATP5PD, SPAG5, ERCC4, BPGM, MIR3928, RNF169, RAP2B, ZC3HAV1L, KAT2A, FGF14-IT1, NMNAT1, SNAR-A2, CDKAL1,
MTERF1, SMG5, ATR, POP5, FARSA, TMEM126B, KRAS, E2F4, CSNK1G1, RTN4, COA3, BCAS2, FTO, DYNC1LI2, HAX1, CCDC71, RAD1, E4F1, RPL37A, MRPL30, SIRT4, FAM86FP, SF3B3, BPNT1, TIMM17A,
CCT6A, TAB1, RBM4, MRPL42, NTHL1, CDK2AP1, MTMR9, BRMS1, EIF2B3, ZNF226, MAD1L1, RPL37, LINC00240, ATP5ME, INTS8, MFN1, RPS3, NUCKS1, INTS12, KPNA5, NUP54, EIF2S3, RDH14, CENPK, PWWP2A,
CLPP, ZNF839, MTHFR, TAOK3, SECISBP2L, NMT1, CYB5D1, RAB21, RPS7, TOR1AIP2, MRPL32, PGGT1B, TSC1, SPCS2, ERAL1, ZNF230, RPL38, ZNF408, ACTR2, BORCS5, LARS2, ERBB2, RPL13A, CLTC, SEC14L1,
FHAD1, ITGAV, PDCD11, AFMID, SNRNP27, ERLIN2, PIGV, ZNF414, NCOA3, PPP1R21, EMC2, PUF60, FHIT, EIF5A, NSA2, JMJD4, TNFAIP1, LONP1, LRRC47, SF3A3, WDR33, TMEM42, NUP35, SMNDC1, IPPK,
DET1, SLC35A1, MSTO1, BOLA3, FEM1A, R3HCC1, SFSWAP, TERF2, SGTA, WBP2, CGGBP1, ING4, MSTO2P, MRPL46, CDK7, CREBL2, THAP3, ATP5MF-PTCD1, ZNF8, RBM4B, SNHG7, HDAC1, EPC2, ATG14, VPS41,
WDR11, GCN1, DHX35, EIF4G3, HSPA9, NBEA, INO80B, TYW2, SDF4, SPECC1, EMC1, NUFIP2, CCDC25, WDR48, TEFM, EXOC7, SNX17, RPRD1A, PSMD3, HAGH, POLR3D, PIGC, NUP107, PAPOLA, GTF2H2,
PICK1, MED4, RRM1, TAF3, KMT5B, GSTCD, PMF1-BGLAP, DCAF15, ISY1-RAB43, RANGAP1, SKIC8, RBM48, PTRH1, CLN3, RFWD3, SUV39H1, TTC4, BTBD10, CDKL3, TAF4, ZSWIM1, NAP1L4, ZNF615, MIX23, USP30,
PATZ1, ATP6V1G1, ATE1, TNPO1, BMS1P4, TMA7, IWS1, PON2, MTF1, PPIL4, ALS2, ZC3H18, N4BP1, NEK9, YTHDF3, USP24, OPA1, GNAL, UBAP1, XPC, RBL1, TPRKB, QTRT2, POT1, ZNF621,
PPFIBP1, FAM114A2, LRRC40, LSM3, U2AF2, PLEKHM3, ZNF749, KDM2A, RPL26L1, SART1, SIRT6, NCAPH2, PPIH, BRWD1, ABCA17P, GTF3C1, CNOT1, ZNF786, NSUN5P2, LYSMD1, PDF, DOLPP1, HARS2, ERP29, LRCH3,
CCDC77, RPS19, MED23, UFL1, COX16, NECAP2, SEC13, VTI1A, FGF7P6, CAND2, TXNDC17, DARS2, GEMIN2, COMMD2, BRD8, SBNO2, LAS1L, RPL7, PUM3, RPL36, INTS10, DNAAF5, RPS6KB2, ZNF461, PMF1,
XTBD1, ZNF25, ZNF649, EXOSC7, ZNF561, HAUS2, FANCM, NOL8, FKRP, UBE3B, EEF1B2, LRRC57, POLR2L, FBXO36, PPP2R3C, ATG4D, NAT10, RPL23A, ATP6V0A1, CWC27, NOC3L, MAP4K3, HCFC2, HIC2, ZNF292,
DDX51, SMG7-AS1, CLPB, TYW1, UBFD1, RPA2, VTA1, GNPAT, RPL41, GINS1, TOMM7, EIF3F, ALG10B, HNRNPUL1, TBC1D14, NUDT6, RPL4, LSM7, GFM2, ZRSR2, NOC4L, DNAJC24, FASTKD5, COX5A, MTR,
UNC13B, LRR1, BLOC1S5-TXNDC5, ZNF148, PREB, PPTC7, ZNF264, RBM26-AS1, VMP1, SELENOK, ACOX1, RBM28, MED16, INTS5, CLEC16A, CASP10, FAM120C, SCYL3, LSG1, PPCDC, CALM2, APOOL, GIN1, MRPS27, ATF7IP2,
FIG4, UBE2E1, POLR1H, DGAT1, LONP2, GET3, ZNF579, FYCO1, ALYREF, MRPL27, FASTKD4, RPS4Y1, ZFC3H1, KPTN, EME2, ZRANB3, NABP2, PLS1, SCAMP3, TUBGCP5, RPL34, GTSE1, CPSF1, EXD2, MRPS24,
WBP11, POLR1C, PEX12, TRMT10A, RPS17, HMGXB3, LARS1, RIT1, TOGARAM1, MRPS7, UBR4, AGGF1, COA4, RPS6, HEATR1, QRSL1, STAMBP, RBM34, OAZ1, RUFY1, ANKRD13C-DT, AGK, API5, VMA12, INO80B-WBP1,
RRAGA, FAM86B2, FNTA, SIRT2, MRPS31, COQ5, PRKCSH, CCNT2, HIPK1, ZNF784, MRPL12, FBXO38, CCDC40, MTF2, ELF3, CCDC117, FAHD1, ZNF830, ERCC5, PPA2, TACO1, MRPL36, IFT80, NEURL2, MRPL58,
GNPTG, ZNF121, CDK5RAP2, UBE2Q2P1, TMEM134, ATP5MC1, TATDN1, FRA10AC1, ALG11, ATP9B, TFAM, SBDS, NET1, UBE2V2, CSTF3, TBC1D22B, MEST, EXOSC4, LEO1, KLC1, MIR423, BIRC5, ST3GAL3, ARV1, NUDT3,
HADHB, SRSF11, INKA2, NOL10, YTHDC2, CLNS1A, MIR611, MFAP3, RBM14-RBM4, TK1, PDE8A, DEDD, MMACHC, PSMC1, CDK5RAP1, TSLIG3B, RBM14, ING3, UBOX5, VPS11, DUS4L, RPS26, SNAPC5, PEX14, TSLIG3C,
RAB1B, DTL, EIF3CL, PIAS4, CDC16, MPHOSPH10, RBM8A, VTRNA1-2, UBR2, DSTYK, CALM1, MYBBP1A, PIN4, SNAPC3, SASS6, MBD4, CNOT3, UBA52, PMPCB, XAB2, BRF2, CDC26, NDUFA13, LSM11, IPO8,
RMDN3, POLE4, RPS3A, ZNF41, POGZ, PCDHB5, TMPO, PEX7, CFAP65, TIMM22, RGL2, CWC25, RPS27, SAFB2, BAG4, PSMB4, CARD8, CEP290, PDCD2, PHB2, HSPE1, FBXW5, TPK1, ANAPC2, EXD3,
ZNF326, CIAO2A, CENATAC, ITPA, RNF111, IFT70B, NME1, SCFD1, UHRF2, SMARCD1, TCERG1, RPL35, CSTF2, TDP2, POLR2D, TOX4, TXNDC9, ZNF747, ZSWIM6, HARS1, EXOSC1, PEX13, GLT8D1, CCDC43, PALB2,
BAZ1B, PTAR1, PLPBP, RPL26, KLC4, GTPBP8, MORN1, TMEM69, ZFYVE26, ASH2L, SNRNP40, SBF2, WDR36, CUEDC1, SAMM50, TMX2, ENTREP3, TOP3B, GTPBP10, PFDN5, SLC50A1, TMEM183A, ZNF3, MRPL2, TRAPPC4,
LGALS8-AS1, NCOR1, CD109, ALKBH4, USE1, RBM15B, KAT6A, MTERF4, RACK1, TMED10, CEBPZ, ZNF317, TENT5D, POLDIP2, NAPB, IARS1, AIP, USF1, NDUFS8, RPL18, DDX21, AGFG1, HADHA, ZSCAN9, IP6K1,
GUSB, PRPF18, NAGPA, EPS15L1, MCM10, SLC30A5, UBB, KAT7, UNC45A, ADPRS, ZNF575, RPS29, KBTBD4, CWC15, DDX17, SPTLC1, MCPH1, FEM1B, EIF2B4, AFG2A, TIA1, LINC00467, NOSIP, RPS9, LUC7L3,
TTC31, NDUFB3, PABPC1, CPSF7, CNTLN, TIGD1, ITFG1, SARNP, TERF1, JMJD6, ZCCHC4, NR1H2, NAA15, NFATC2IP, CHCHD1, COPS6, ABHD12, ZNF655, TMEM183BP, STAG3L2, RPL27, ANAPC7, SUPT4H1, MRM1, KANSL3,
SEC61G, GPKOW, POGLUT1, PDSS2, GOLPH3, ZNF418, BUD23, GTF2H1, TMEM39A, CSTF2T, SPEF1, ELAC2, RPPH1, JADE1, PRP4K, CARS1, SPPL2B, CCNL2, FAM86HP, RFT1, LMTK2, MRPL51, FTSJ1, DHX8, RRN3,
TRIP4, ISY1, WDR20, CAB39L, TAPBPL, BCS1L, ACTR1A, PRDM10-DT, SRP68, POLR3E, ZNF112, MOCS3, HELZ, TRMT61B, TEX9, METTL23, MIGA1, MINDY2, ZNF350, BLZF1, SNHG12, PRCC, FNDC3B, CPSF2, GFM1,
TUFM, CCDC9, WDR70, ISG20, PSMD4, SLC7A6OS, KNL1, BSDC1, NUDT21, ZNF566, CASC3, FASTKD1, ADSL, YIF1A, VPS72, ARFGEF2, SNORD55, UBE2W, TSFM, VPS50, TAF15, ZNF585B, BLOC1S5, ANKRD39, DCAF10,
RBSN, RNF181, ZNF764, MRPL40, SRP19, CCT6B, PPP6C, PRMT5, RPS15, EMG1, MPZL3, PCDHGA7, SNRPB2, CNOT6, MPI, H2AC19, LOH12CR2, ENDOD1, AMD1, MIR2110, STARD7, SIX5, ZC3H10, ZNF460, THAP7,
LETMD1, BOD1L1, MAML1, AKAP9, RPS14, COG2, RPS2, FASTKD2, UBXN8, SUV39H2, MAGOHB, SON, ZC3H11A, NAA35, PRIM1, SF3B5, MRPS18C, FBXO31, NIT1, QTRT1, VPS13D, COPZ1, MRPL11, DPCD, MRPS14,
ADH5, STK11, PTCD3, CDK12, PSMD9, UBE2J2, DENND4A, MRPL18, MED11, CACYBP, NDUFAF2, NAA25, UQCRC2, ZNF197, HNRNPC, PRPF38B, ZNF26, UBE4B, TMEM131, COX6A1, SLC35A3, PRPF4, SNRPE, PPP5C, TRMT44,
CCDC167, OPA3, CTR9, POLL, NDUFA9, DCTN5, EME1, PSMC6, ZNF772, ZNF484, ANKFY1, MBIP, RND3, NUDT1, TIMM21, DCDC1, AP3B1, SSBP1, NUF2, AK9, H4C3, TPGS2, WASF2, EMC3, L3MBTL2,
IDH3G, SNAR-A1, NXF1, EXOSC6, ELP4, TMEM170A, POLR1A, ZNF417, ZC3H6, UBA3, ZNHIT3, SPC25, MRM2, PRMT7, UBE3C, ZNF562, PLAA, SPAG5-AS1, MRTO4, RPL30, ERI2, SKIC3, AGPS, ZFHX4, INTS3,
EZR, TMEM179B, HMG20A, USP15, TFIP11, RPL39, MCEE, PIAS1, RABL3, ACP2, GHITM, MAU2, NARF, TAX1BP3, WASHC4, FEN1, TMEM128, NDUFB5, CPSF4, EMC4, ZNF282, SEPTIN7P2, TRMT2A, TVP23B, LLPH,
ATP5MF, DIP2B, NUP188, NUDT13, GLG1, RANBP10, ADPGK, PDS5B, MAPK6, MNAT1, EHD3, ZNF582, MITD1, WASH5P, ADAT2, AAGAB, FAM32A, GOPC, NSMCE1, MIOS, MRPS11, HNRNPH1, ZMPSTE24, HOOK2, NUP88,
UBALD1, TUBB4B, RNF139, POLR2J, CCNK, CENPL, GIT2, GLMN, MBD1, ALG12, GAS5, SNRPF, ALG14, RCE1, PPWD1, SLC35B4, OSGEPL1, MED21, PHLDA1, SDF2, SEC23IP, TCHP, TMEM135, RHOT2, BTF3,
POLRMT, PIN1, VTRNA1-3, NDUFAB1, DMAP1, RPL8, ABCA15P, SERBP1, SLC71A1, RASAL2, ACOX3, SERF1B, NDUFA7, NDUFS3, RBM15, LINS1, BTBD7, AKIRIN2, ANKRD13C, MIR564, MED28, SAP30BP, MORC4, IMP3, SSR3,
MAEA, SRP72, PIGT, ACBD3, C2CD5, PFDN2, PGS1, CIAO3, DRG2, DDX5, SNX27, KCTD5, AHCYL1, SNHG20, COASY, BRIX1, FBXW2, GDI2, SLC25A44, EIF3K, TXNRD2, OSBPL11, SLC25A51, PTPN11, HSPE1-MOB4,
SERP1, TMX2-CTNND1, XPO1, HERPUD1, BTBD2, SYF2, PPP1CC, TRMT1, SMC3, USP21, NDUFA3, NFYB, ZNF134, TMED9, LRRIQ1, KIF22, PEX26, LENG8, HASPIN, KIAA0753, DYNC2I1, CWC22
